arachidonate transport
Homo sapiens, Harmonizome dataset GO Biological Process Annotations 2025

Link: http://amigo.geneontology.org/amigo/term/GO:1903963
Set type: biological process
Association: gene-biological process associations from curated gene annotations
Measurement: association by literature curation

Genes (8):
ACE PLA2G1B NMUR2 BDKRB2 DRD3 PNPLA8 DRD4 DRD2
